# Pituitary cancer

Organism: Homo sapiens
Source: Enrichr library Rare Diseases GeneRIF Gene Lists
Set type: genes associated with a disease
Resource: https://www.ncbi.nlm.nih.gov/gene/about-generif

Genes (157):
FSHR, MIR185, MYC, PECAM1, IDH1, INHA, AMH, FGF2, CGB3, VIP, GNRHR, AVP, KL, TGFB1, SDHB, SMAD3, ESR1, NTRK2, PTEN, MIRLET7A1, MIR186, PRKACA, E2F1, AR, PIK3CA,
MIR26A1, EZH2, ESM1, PROP1, IKZF1, CCNB1, MKI67, CDKN1B, JAK2, PDE11A, CXCR4, CDH1, CTNNB1, CLU, CCND1, DRD2, MAPK1, IL10, HIF1A, ESPL1, GADD45G, CXCL12, DDR1, RUNX1, CIRBP,
SPARC, SKP2, NKX2-1, ESR2, BRAF, CDKN2C, ADAM12, SFRP4, MEG3, SDHA, MMP1, TGFBR2, FOLR1, KISS1R, BMP4, GHSR, FOXL2, MIR15A, MTOR, MIR16-1, LGALS3, PTTG1IP, PRLR, HDAC2, POU1F1,
GHRL, AIP, PRDM2, GH1, SSTR3, NTS, MMP9, EPCAM, PRKCD, MSH6, IL6, PITX2, DIO2, ITGB1, RET, PRL, MIR24-1, EGFR, SOD2, STAT3, GHRHR, AKT1, CYP19A1, MIR655, DICER1,
BMP2, GNRH1, SHBG, VDR, IGF1, BIRC5, RUNX2, GIPR, KLK10, CDKN1A, USP8, GHR, CDC23, FGFR4, HMGA1, RB1, CDKN2A, MIR26B, AHR, MIR122, THRB, ARRB2, PRKAR1A, NR0B1, VEGFA,
ERBB2, SSTR5, GNAS, KISS1, GHRH, ADCYAP1, GRK2, MIR143, PTTG1, HTR2C, SDHD, WNT4, NR3C1, DLK1, PDE4A, ESRP1, POMC, RWDD3, THBS1, SSTR1, SSTR2, CDC27, HMGA2, NPY, GPR101,
PITX1, LHCGR, TERT, MGMT, KIT, TP53, MEN1
